Organism: Homo sapiens
Source: Gene Ontology annotations
Aspect: biological process
Evidence codes: IEA electronic annotation

Genes annotated directly (1):
- PRNP (prion protein (Kanno blood group)): involved in, IEA

GO term: vascular associated smooth muscle cell apoptotic process
Any apoptotic process in a vascular associated smooth muscle cell.
Identifier: GO:1905288
Synonyms: vascular smooth muscle cell apoptotic process; VSMC apoptotic process
Parent terms: is a smooth muscle cell apoptotic process
